# ADP-ribosylglutamate-[protein] hydrolase activity

Organism: Saccharomyces cerevisiae S288C
Source: Gene Ontology annotations
Aspect: molecular function
Evidence codes: IBA biological aspect of ancestor; IDA direct assay

Catalysis of the reaction: 5-O-(ADP-D-ribosyl)-L-glutamyl-[protein] + H2O = L-glutamyl-[protein] + ADP-D-ribose + H+.

Genes annotated directly (1):
- POA1 (ADP-ribose 1''-phosphate phosphatase): enables, IDA PMID:23474712; IBA

Identifier: GO:0140293
Synonyms: ADP-ribosylglutamate hydrolase activity
Parent terms: is a hydrolase activity, hydrolyzing N-glycosyl compounds; is a catalytic activity, acting on a protein
